# PMC3573729-nl3042917 Si 005.xlsx-OWY Overlap With ANOVA-WEINBERG NANOG TARGETS NANOG

Organism: Homo sapiens
Source: Enrichr library Rummagene transcription factors
Set type: gene sets mined from supplementary tables of open-access papers
Resource: https://rummagene.com/

Genes (34):
- RNF25 (ring finger protein 25)
- DUSP6 (dual specificity phosphatase 6)
- SCNN1A (sodium channel epithelial 1 subunit alpha)
- SORBS1 (sorbin and SH3 domain containing 1)
- PIM2 (Pim-2 proto-oncogene, serine/threonine kinase)
- IGDCC4 (immunoglobulin superfamily DCC subclass member 4)
- SKIL (SKI like proto-oncogene)
- SERPINA1 (serpin family A member 1)
- GPC4 (glypican 4)
- SASH1 (SAM and SH3 domain containing 1)
- SIN3B (SIN3 transcription regulator family member B)
- SLC40A1 (solute carrier family 40 member 1)
- NKTR (natural killer cell triggering receptor)
- INPP4A (inositol polyphosphate-4-phosphatase type I A)
- ZIK1 (zinc finger protein interacting with K protein 1)
- ANKRD49 (ankyrin repeat domain 49)
- GART (phosphoribosylglycinamide formyltransferase, phosphoribosylglycinamide synthetase, phosphoribosylaminoimidazole synthetase)
- GRIPAP1 (GRIP1 associated protein 1)
- MAN2C1 (mannosidase alpha class 2C member 1)
- SELENOP (selenoprotein P)
- NOP16 (NOP16 nucleolar protein)
- LHPP (phospholysine phosphohistidine inorganic pyrophosphate phosphatase)
- RRS1 (regulator of ribosome synthesis 1)
- PCLAF (PCNA clamp associated factor)
- PIGL (phosphatidylinositol glycan anchor biosynthesis class L)
- SLC30A7 (solute carrier family 30 member 7)
- NIP7 (nucleolar pre-rRNA processing protein NIP7)
- GNG10 (G protein subunit gamma 10)
- ZNF185 (zinc finger protein 185 with LIM domain)
- RBPMS (RNA binding protein, mRNA processing factor)
- OXA1L (OXA1L mitochondrial inner membrane insertase)
- SF3B1 (splicing factor 3b subunit 1)
- ARF3 (ARF GTPase 3)
- PNISR (PNN interacting serine and arginine rich protein)

Study: PMC3573729
